Francisella tularensis subsp. holarctica FTNF002-00: curated Gene Ontology annotations
Source: UniProt-GOA
Evidence codes: ISS sequence or structural similarity

glycerol kinase activity (molecular function, GO:0004370)
- glpK (Glycerol kinase): enables, ISS

protein homodimerization activity (molecular function, GO:0042803)
- hemF (Oxygen-dependent coproporphyrinogen-III oxidase): enables, ISS

glycerol metabolic process (biological process, GO:0006071)
- glpK: involved in, ISS
